Organism: Schizosaccharomyces pombe
Source: Gene Ontology annotations
Aspect: molecular function
Evidence codes: IEA electronic annotation; ISS sequence or structural similarity

Genes annotated directly (2):
- fmd1 (glutathione-dependent formaldehyde dehydrogenase): enables, ISS; IEA
- fmd3 (glutathione-dependent formaldehyde dehydrogenase): enables, ISS; IEA

GO term: S-(hydroxymethyl)glutathione dehydrogenase (NADP+) activity
Catalysis of the reaction: S-(hydroxymethyl)glutathione + NADP+ = S-formylglutathione + NADPH + H+.
Identifier: GO:0106321
Parent terms: is a S-(hydroxymethyl)glutathione dehydrogenase [NAD(P)+] activity
